Organism: Rattus norvegicus
Source: Rat Genome Database disease ontology annotations
Evidence codes: ISO sequence orthology

Genes annotated directly (1):
- Isg15 (ISG15 ubiquitin-like modifier): ISO from OMIM; ISO from ClinVar PMID:17576681

Disease: immunodeficiency 38
A primary immunodeficiency disease characterized by development of severe clinical disease upon infection with weakly virulent mycobacteria and intracranial calcification that has material basis in homozygous or compound heterozygous mutation in the ISG15 gene on chromosome 1p36.33.
Identifier: DOID:0111934
Synonyms: autosomal recessive ISG15 deficiency; IMD38; immunodeficiency 38, mycobacteriosis, autosomal recessive; immunodeficiency 38 with basal ganglia calcification; Mendelian susceptibility to mycobacterial diseases due to complete ISG15 deficiency
Parent terms: is a autosomal recessive disease; is a basal ganglia calcification; is a primary immunodeficiency disease; is a Nontuberculous Mycobacterium Infections
